# Joubert syndrome 23

Organism: Rattus norvegicus
Source: Rat Genome Database disease ontology annotations
Evidence codes: ISO sequence orthology

A Joubert syndrome characterized by delayed development, abnormal eye movements, and abnormal breathing pattern, and molar tooth sign on brain MRI that has material basis in homozygous or compound heterozygous mutation in the KIAA0586 gene on chromosome 14q23.

Genes annotated directly (1):
- Kiaa0586 (KIAA0586 homolog): ISO from OMIM; ISO from ClinVar PMID:16199547

Identifier: DOID:0110992
Synonyms: JBTS23
Parent terms: is a Joubert syndrome
